GO term: negative regulation of intracellular estrogen receptor signaling pathway
Species: Macaca mulatta
Database: Gene Ontology annotations
Description: Any process that stops, prevents, or reduces the frequency, rate or extent of the activity of an intracellular estrogen receptor signaling pathway.
Identifier: GO:0033147
Synonyms: negative regulation of estrogen receptor signalling pathway
Parent terms: is a negative regulation of intracellular steroid hormone receptor signaling pathway; is a regulation of intracellular estrogen receptor signaling pathway
Regulates: negatively regulates estrogen receptor signaling pathway
Aspect: biological process
Evidence codes: IBA biological aspect of ancestor; IEA electronic annotation

Genes annotated directly (3):
- STRN3 (striatin 3): involved in, IBA
- KANK2 (KN motif and ankyrin repeat domains 2): involved in, IBA; IEA
- ZNF366 (zinc finger protein 366): involved in, IBA; IEA

Genes annotated directly: involved in, IEA (6):
- CDK12 (cyclin dependent kinase 12)
- CNOT1 (CCR4-NOT transcription complex subunit 1)
- CNOT2 (CCR4-NOT transcription complex subunit 2)
- VPS18 (VPS18 core subunit of CORVET and HOPS complexes)
- BRCA1 (BRCA1 DNA repair associated)
- TP63 (tumor protein p63)
